# PMC7394371-pone.0236928.s001.xlsx-Sheet1-UP 456 Genes

Organism: Homo sapiens
Source: Enrichr library Rummagene signatures
Set type: gene sets mined from supplementary tables of open-access papers
Resource: https://rummagene.com/

Labelled up (410):
ABCA1, ABCA6, ABCB4, ABCC9, ABRACL, ACADL, ACTA1, ACTA2, ACTC1, ACTG2, ACTN2, ADAMTS1, ADAMTS12, ADAMTS3, ADAP2, ADGRG1, ADM, ADORA3, AHNAK, AIF1, ALOX5AP, AMPD1, ANGPTL2, ANKRD1, ANKRD23,
ANO2, ANO6, ANXA1, ANXA2, ANXA2P2, ANXA3, ANXA4, ANXA5, AOAH, ARG2, ARHGAP11A, ARHGAP29, ARHGDIB, ARHGEF6, ARPC1B, ASB12, ASB5, ASPM, ASPN, ATAD2, ATF3, ATP2A1, ATP6V0D2, ATP6V0E1, ATP8B1,
B2M, B3GNT5, BCL2A1, BGN, BIRC3, BTC, C1QA, C1QC, C1S, C3, C5, C5AR1, CA13, CA5B, CALCRL, CAPG, CAPN2, CASQ1, CASQ2, CAVIN4, CCDC160, CCL2, CCN1, CCN2, CCNB1,
CCNB2, CCR1, CD14, CD180, CD36, CD37, CD44, CD48, CD53, CD59, CD63, CD68, CD80, CD84, CD9, CDK1, CDK15, CENPF, CH25H, CHI3L1, CHL1, CHRDL1, CKM, CKMT2, CKS2,
CLEC4A, CLEC5A, CLEC7A, CLIC1, CMTM3, CMTM7, CNN3, COL11A1, COL12A1, COL14A1, COL1A1, COL1A2, COL3A1, CP, CPVL, CRYGS, CSF1, CSRP3, CTHRC1, CTSB, CTSD, CTSE, CTSH, CTSK, CTSS,
CXCL10, CXCL13, CXCR1, CYBB, CYTH4, CYTIP, DAB2, DCN, DEFB1, DENND2C, DES, DIXDC1, DLGAP5, DNA2, DNAH11, DNASE1L1, DOCK11, DOCK2, DOCK8, DPP4, DPT, DRAM1, ECT2, EDNRB, EFEMP1,
EHD4, ELK3, EMP1, EMP2, EMP3, ENO3, ENPEP, ENTPD1, EVI2B, F3, FABP4, FABP7, FAM111A, FAP, FAS, FGL1, FHL1, FLNA, FN1, FOLR2, FOLR3, FXYD5, FYB1, GAB3, GADD45A,
GAL3ST4, GFAP, GGH, GIMAP8, GLB1, GLDC, GLIPR1, GMFG, GPNMB, GPR34, GPR65, GPX1, GSN, HAVCR1, HCLS1, HEBP1, HEPH, HGF, HNMT, HP, HPR, HSPB1, HTR2B, ICAM2, IER3,
IFI44, IFI44L, IFIT2, IGFBP2, IGSF6, IL10RB, IL13RA1, IL18, IL1R1, IL1RN, IL33, IQGAP1, IRF5, IRF9, ITGAM, ITGB2, ITGB6, KDELR3, KERA, KIF11, KIF18A, KIF23, KIF2C, KLF6, KLHL31,
KNTC1, LAPTM5, LCP1, LCP2, LGALS1, LGALS3, LGALS3BP, LGALS9, LGALS9B, LGALS9C, LMOD2, LMOD3, LOX, LOXL2, LPL, LPXN, LRRC39, LUM, LXN, LY86, LYN, LYVE1, LYZ, MAP2K3, MCM6,
MCOLN2, MCUB, MEDAG, MGP, MGST1, MKI67, MMP1, MMP12, MMP19, MNDA, MOB3C, MPEG1, MRAS, MSN, MSR1, MVP, MYBPC1, MYH15, MYH3, MYH7, MYL1, MYL2, MYL3, MYO1E, MYO1F,
MYOF, MYOM1, MYOT, MYOZ1, MYOZ2, NCAPH, NCKAP1L, NDP, NEB, NEDD4, NPVF, NRAP, NRP1, NUSAP1, OPRK1, OSMR, OSTN, P2RY12, PALLD, PALMD, PAQR3, PARP14, PARP3, PARP9, PBLD,
PDGFC, PDLIM1, PDLIM3, PECAM1, PKHD1L1, PKIB, PLA2G7, PLAAT1, PLAC8, PLAU, PLIN2, PLOD2, PLTP, POPDC3, POSTN, PPP1R3A, PRCP, PRKCD, PRR13, PRRG4, PRSS23, PRTG, PTPN6, PTPRC, PYGM,
PYHIN1, RAB13, RAB32, RAC2, RARRES2, RCN1, REST, RGS1, RGS10, RIGI, RIPK2, RNASE4, RNASE6, S100A10, S100A11, S100A6, S100A8, SBSPON, SCARA3, SCPEP1, SERPINE1, SFT2D2, SH3BP2, SHCBP1, SHISA5,
SLAMF6, SLC12A4, SLC15A3, SLC29A3, SLC35G1, SLC37A2, SLC43A3, SLC7A7, SLCO2B1, SLN, SMPX, SNAI2, SNX10, SOWAHC, SPP1, SRL, ST8SIA4, STAT1, STAT3, STK17B, SUCNR1, SVEP1, SYK, TAX1BP3, TBX15,
TFEC, TFPI, TGFBI, TGFBR2, TGIF1, THBS1, TIMP1, TLR1, TLR3, TLR4, TM4SF1, TMEM182, TMSB10, TNFAIP6, TNFRSF1A, TNFRSF21, TNFSF10, TNNC1, TNNC2, TNNI1, TOP2A, TPM3, TRDN, TRIM38, TSPAN6,
TTK, TTN, TXLNB, TYROBP, UBE2C, UBE2L6, UCP2, VASH2, VSIG4, XIRP2

Study: PMC7394371
